Organism: Rattus norvegicus
Source: Rat Genome Database disease ontology annotations
Evidence codes: ISO sequence orthology

Genes annotated directly (1):
- Vrk1 (VRK serine/threonine kinase 1): ISO from ClinVar PMID:18414213

Further genes annotated to more specific terms (9):
- Ighmbp2 (immunoglobulin mu DNA binding protein 2)
- Vwa1 (von Willebrand factor A domain containing 1)
- Sord (sorbitol dehydrogenase)
- Rtn2 (reticulon 2)
- Sigmar1 (sigma non-opioid intracellular receptor 1)
- Coq7 (coenzyme Q7, hydroxylase)
- Dnajb2 (DnaJ heat shock protein family (Hsp40) member B2)
- Plekhg5 (pleckstrin homology and RhoGEF domain containing G5)
- Reep1 (receptor accessory protein 1)

Disease: autosomal recessive distal hereditary motor neuronopathy
A spinal muscular atrophy that has material basis in autosomal recessive inheritance.
Identifier: DOID:0111197
Synonyms: autosomal recessive distal spinal muscular atrophy
Parent terms: is a autosomal recessive disease; is a spinal muscular atrophy
Child terms with annotated genes: autosomal recessive distal hereditary motor neuronopathy 6 (1); autosomal recessive distal hereditary motor neuronopathy 7 (1); autosomal recessive distal hereditary motor neuronopathy 8 (1); autosomal recessive distal hereditary motor neuronopathy 9 (1); autosomal recessive distal hereditary motor neuronopathy 10 (1); autosomal recessive distal hereditary motor neuronopathy 1 (1); autosomal recessive distal hereditary motor neuronopathy 2 (1); autosomal recessive distal hereditary motor neuronopathy 4 (1); autosomal recessive distal hereditary motor neuronopathy 5 (1); autosomal recessive distal hereditary motor neuronopathy 11 (1)
